GO term: protein-containing complex organization
Species: Sus scrofa
Database: Gene Ontology annotations
Description: Any process in which macromolecules aggregate, disaggregate, or are modified, resulting in the formation, disassembly, or alteration of a protein complex.
Identifier: GO:0043933
Synonyms: protein complex subunit organisation; protein complex subunit organization
Parent terms: is a cellular component organization
Child terms with annotated genes: protein-DNA-RNA complex organization (1); nuclear pore organization (13); protein-containing complex disassembly (94); protein-containing complex remodeling (22); intermediate filament polymerization or depolymerization (1); protein-containing complex assembly (834); protein-DNA complex organization (106); protein-lipid complex organization (33); protein-RNA complex organization (166)
Aspect: biological process
Further genes annotated only to more specific terms: 938
Evidence codes: IEA electronic annotation

Genes annotated directly (2):
- CKAP5 (cytoskeleton associated protein 5): involved in, IEA
- VAMP8 (vesicle associated membrane protein 8): involved in, IEA
